Curated Gene Ontology annotations of one organism
Evidence codes: EXP inferred from experiment

extracellular region (cellular component, GO:0005576)
- P83226 (Natriuretic peptide TNP-a): located in, EXP PMID:15652496
- P83229 (Natriuretic peptide TNP-b): located in, EXP PMID:15652496
- P83231 (Natriuretic peptide TNP-c): located in, EXP PMID:15652496

Organism: Oxyuranus scutellatus canni
